Organism: Homo sapiens
Source: DISEASES (Jensen lab), knowledge channel; confidence from 1 to 5

Genes annotated directly: confidence 5, MedlinePlus (5):
CYP27B1, HLA-DRB1, IL2RA, IL7R, TNFRSF1A

Term: ICD10:G35
